Organism: Mus musculus
Source: Rat Genome Database disease ontology annotations
Further genes annotated only to more specific terms: 1503
Evidence codes: EXP inferred from experiment; IAGP association of genotype and phenotype; IGI genetic interaction; IMP mutant phenotype; ISO sequence orthology

Genes annotated directly (64):
- Ahnak (AHNAK nucleoprotein): ISO PMID:11866458
- Aicda (activation-induced cytidine deaminase): ISO from CTD PMID:21305519
- B2m (beta-2 microglobulin): ISO PMID:17214095; ISO from CTD PMID:21793797
- C1s1 (complement component 1, s subcomponent 1): ISO from CTD PMID:11390518
- C4b (complement C4B): ISO from CTD PMID:20452682
- C9orf72 (C9orf72, member of C9orf72-SMCR8 complex): IAGP from MouseDO
- Casp8 (caspase 8): ISO PMID:17880769
- Ccl4 (C-C motif chemokine ligand 4): ISO PMID:21169727
- Cd200 (CD200 molecule): IAGP from MouseDO
- Cd28 (CD28 antigen): ISO from CTD PMID:15494542
- Cd40lg (CD40 ligand): IMP PMID:11535630; IMP PMID:21414847; ISO from CTD PMID:15494542
- Cenpa (centromere protein A): ISO PMID:10759786
- Col1a1 (collagen, type I, alpha 1): ISO from CTD PMID:25055964
- Copa (coatomer protein complex subunit alpha): ISO from CTD PMID:25894502
- Cryaa (crystallin, alpha A): ISO from CTD PMID:21850155
- Crybb2 (crystallin, beta B2): ISO from CTD PMID:21850155
- Cxcr3 (C-X-C motif chemokine receptor 3): ISO from CTD PMID:12517959
- Dnmt1 (DNA methyltransferase 1): IMP PMID:23444399
- Egr1 (early growth response 1): ISO from CTD PMID:25055964
- F8 (coagulation factor VIII): ISO from CTD PMID:11886462
- Fas (Fas cell surface death receptor): ISO from CTD PMID:22536412
- Fbl (fibrillarin): ISO from CTD PMID:19077085
- Fcgr2b (Fc receptor, IgG, low affinity IIb): IMP PMID:18390752; ISO from CTD PMID:10848805
- Fen1 (flap structure specific endonuclease 1): IMP PMID:17589521
- Gpr132 (G protein-coupled receptor 132): IAGP from MouseDO
- H2-Aa (histocompatibility 2, class II antigen A, alpha): ISO PMID:21744463
- H2-Ab1 (histocompatibility 2, class II antigen A, beta 1): ISO PMID:19210322; ISO PMID:21744463
- H2-Eb1 (histocompatibility 2, class II antigen E beta): ISO PMID:21744463 | susceptibility, ISO PMID:16005081
- Hars1 (histidyl-tRNA synthetase 1): ISO from CTD PMID:23256773
- Hck (Hck proto-oncogene, Src family tyrosine kinase): ISO from CTD PMID:33617879
- Hmgcr (3-hydroxy-3-methylglutaryl-Coenzyme A reductase): ISO from CTD PMID:23953224
- Hp (haptoglobin): ISO from CTD PMID:16597321
- Hpx (hemopexin): ISO from CTD PMID:18641331
- Hspa9 (heat shock protein family A (Hsp70) member 9): ISO from CTD PMID:21850155
- Idh1 (isocitrate dehydrogenase 1 (NADP+), soluble): ISO PMID:31121195
- Ifng (interferon gamma): ISO from CTD PMID:19077085
- Il17a (interleukin 17A): ISO from CTD PMID:21227906
- Il18r1 (interleukin 18 receptor 1): IMP PMID:15470078
- Il2rb (interleukin 2 receptor, beta chain): IMP PMID:12196288
- Il4 (interleukin 4): ISO from CTD PMID:19077085
- Il6 (interleukin 6): ISO from CTD PMID:19077085
- Itgb6 (integrin beta 6): ISO from CTD PMID:25055964
- Krt19 (keratin 19): ISO from CTD PMID:25055964
- Nod2 (nucleotide-binding oligomerization domain containing 2): ISO PMID:20646002
- Parp1 (poly (ADP-ribose) polymerase family, member 1): ISO PMID:16026592
- Pecam1 (platelet/endothelial cell adhesion molecule 1): ISO from CTD PMID:10848805
- Pf4 (platelet factor 4): ISO from CTD PMID:20162249
- Ptpn22 (protein tyrosine phosphatase, non-receptor type 22 (lymphoid)): IAGP PMID:23619366; IMP PMID:23619366; ISO from CTD PMID:21341673
- Rapsn (receptor-associated protein of the synapse): ISO from CTD PMID:9668287
- Rbp3 (retinol binding protein 3, interstitial): ISO from CTD PMID:20007828
- Runx1 (runt related transcription factor 1): IMP PMID:22551552
- Siae (sialic acid acetylesterase): ISO from CTD; ISO from ClinVar PMID:20555325 | susceptibility, ISO from OMIM
- Sirt1 (sirtuin 1): ISO from CTD PMID:23993977
- Sod2 (superoxide dismutase 2, mitochondrial): ISO from CTD PMID:21850155
- Stat3 (signal transducer and activator of transcription 3): ISO from CTD PMID:25038750
- Stat6 (signal transducer and activator of transcription 6): IGI PMID:22867713
- Tg (thyroglobulin): ISO from CTD PMID:27869686
- Tgfb2 (transforming growth factor, beta 2): ISO from CTD PMID:25055964
- Timp1 (tissue inhibitor of metalloproteinase 1): ISO from CTD PMID:25055964
- Tnfaip3 (tumor necrosis factor, alpha-induced protein 3): ISO from CTD PMID:24453940
- Tnfrsf1a (tumor necrosis factor receptor superfamily, member 1a): ISO from CTD PMID:21074606
- Tnfrsf4 (tumor necrosis factor receptor superfamily, member 4): ISO from CTD PMID:9766631
- Tpo (thyroid peroxidase): ISO from CTD PMID:27869686
- Tssk1 (testis-specific serine kinase 1): EXP from CTD PMID:15140057

Disease: autoimmune disease
An immune system disease that is an overactive immune response of the body against substances and tissues normally present in the body resulting from an abnormal functioning of the immune system that results in the production of antibodies or T cell directed against the host tissues.
Identifier: DOID:417
Synonyms: autoimmune diseases; autoimmune hypersensitivity disease; hypersensitivity reaction type II disease
Parent terms: is a immune system disease
Child terms with annotated genes: autoimmune disease of endocrine system (331); autoimmune disease of exocrine system (71); autoimmune disease of gastrointestinal tract (314); autoimmune disease of musculoskeletal system (979); autoimmune disease of urogenital tract (53); autoimmune disease of blood (52); autoimmune disease of cardiovascular system (118); immunodeficiency 85 (1); immunodeficiency 87 (1); immunodeficiency 89 (1); infantile onset multisystem autoimmune disease (5); X-linked immunodeficiency with magnesium defect, Epstein-Barr virus infection, and neoplasia (1); IgG4-related disease (1); antisynthetase syndrome (2); VEXAS syndrome (1); autoimmune interstitial lung, joint, and kidney disease (2); PFAPA syndrome (1); CINCA syndrome (1); immune dysregulation-polyendocrinopathy-enteropathy-X-linked syndrome (2); membranous glomerulonephritis (31); Addison's disease (10); IgA glomerulonephritis (86); autoimmune disease of the nervous system (382); autoimmune lymphoproliferative syndrome (8); Diabetes Mellitus, Congenital Autoimmune (1); Multisystem Autoimmune Disease with Facial Dysmorphism (1); Anti-Neutrophil Cytoplasmic Antibody-Associated Vasculitis (31); Combined Immunodeficiency with Autoimmunity and Spondylometaphyseal Dysplasia (1); Experimental Autoimmune Uveitis (29); Alpha/Beta T-Cell Lymphopenia with Gamma/Delta T-Cell Expansion, Severe Cytomegalovirus Infection, and Autoimmunity (1); IMMUNE DYSREGULATION, AUTOIMMUNITY, AND AUTOINFLAMMATION (2); Spondyloenchondrodysplasia (1)
